interkinetic nuclear migration
Rattus norvegicus, Gene Ontology annotations

The movement of the nucleus of the ventricular zone cell between the apical and the basal zone surfaces. Mitosis occurs when the nucleus is near the apical surface, that is, the lumen of the ventricle.

Identifier: GO:0022027
Parent terms: is a nuclear migration; part of cell proliferation in forebrain
Aspect: biological process
Evidence codes: IEA electronic annotation; IMP mutant phenotype; ISO sequence orthology

Genes annotated directly (10):
- Cep120 (centrosomal protein 120): acts upstream of or within, ISO
- Dock7 (dedicator of cytokinesis 7): involved in, ISO
- Hhex (hematopoietically expressed homeobox): acts upstream of or within, ISO
- Hook3 (hook microtubule-tethering protein 3): acts upstream of or within, ISO | involved in, IEA; ISO
- Kif1a (kinesin family member 1A): involved in, IMP PMID:21037580
- Pax6 (paired box 6): involved in, IMP PMID:17825043
- Pcm1 (pericentriolar material 1): acts upstream of or within, ISO | involved in, IEA; ISO
- Tacc1 (transforming, acidic coiled-coil containing protein 1): acts upstream of or within, ISO | involved in, IEA
- Tacc2 (transforming, acidic coiled-coil containing protein 2): acts upstream of or within, ISO | involved in, IEA
- Tacc3 (transforming, acidic coiled-coil containing protein 3): acts upstream of or within, ISO | involved in, IEA
